# Severe conductive hearing impairment

Organism: Homo sapiens
Source: Human Phenotype Ontology gene annotations

A severe form of conductive hearing impairment.

Genes with this phenotype in their diseases (1):
- COL1A2 (collagen type I alpha 2 chain): Cardiac-valvular Ehlers-Danlos syndrome (ORPHA:230851, occasional)

Identifier: HP:0012717
Synonyms: Conductive hearing loss, severe
Parent terms: is a Conductive hearing impairment; is a Severe hearing impairment
